microRNA set: RP11-727A23.5
Species: Homo sapiens
Database: miEAA, NPInter mature

microRNAs (5):
hsa-miR-106a-3p hsa-miR-370-3p hsa-miR-493-5p hsa-miR-495-3p hsa-miR-5688
